GO term: establishment of left/right asymmetry
Species: Macaca mulatta
Database: Gene Ontology annotations
Description: The initial formation of the type asymmetry in an organism's body plan or part of an organism with respect to the left and right halves.
Identifier: GO:0061966
Parent terms: is a determination of left/right symmetry
Aspect: biological process
Evidence codes: IEA electronic annotation

Genes annotated directly: involved in, IEA (4):
CFAP45, CFAP52, ENKUR, PIERCE1
